Organism: Mus musculus
Source: Gene Ontology annotations
Aspect: biological process
Evidence codes: ISO sequence orthology

Genes annotated directly (1):
- Serpine1 (serine (or cysteine) peptidase inhibitor, clade E, member 1): involved in, ISO

GO term: positive regulation of leukotriene production involved in inflammatory response
Any process that increases the rate, frequency or extent of the synthesis or release of any leukotriene following a stimulus as part of an inflammatory response.
Identifier: GO:0035491
Parent terms: is a regulation of leukotriene production involved in inflammatory response; is a positive regulation of inflammatory response; is a positive regulation of multicellular organismal process
Regulates: positively regulates leukotriene production involved in inflammatory response
